# GOBP_OUTER_MITOCHONDRIAL_MEMBRANE_ORGANIZATION

Organism: Mus musculus
Source: MSigDB 2026.2.Mm, GO biological process

outer mitochondrial membrane organization

Members (9):
- Bid (BH3 interacting domain death agonist)
- Mtch1 (mitochondrial carrier 1)
- Mtch2 (mitochondrial carrier 2)
- Mtx1 (metaxin 1)
- Mtx2 (metaxin 2)
- Mtx3 (metaxin 3)
- Nme3 (NME/NM23 nucleoside diphosphate kinase 3)
- Samm50 (SAMM50 sorting and assembly machinery component)
- Tomm70a (translocase of outer mitochondrial membrane 70A)

Exact source: GO:0007008
